Pathway: neviparine pharmacokinetics pathway
Species: Rattus norvegicus
Database: Rat Genome Database Pathway Ontology annotations
Description: The pathway of processing - absorption, distribution, metabolism or elimination of neviparine, a reverse transcriptase inhibitor. Genetic variations can result in changes in the availability of the drug.
Identifier: PW:0001425
Parent terms: is a neviparine drug pathway
Evidence codes: ISO sequence orthology

Genes annotated directly: ISO from SMPDB (6):
Abcc10, Aldh1a1, Cyp2b3, Cyp2d4, Cyp3a2, Cyp3a9
